negative regulation of HRI-mediated signaling
Canis lupus familiaris, Gene Ontology annotations

Any process that stops, prevents, or reduces the frequency, rate or extent of HRI-mediated signaling.

Identifier: GO:0141191
Parent terms: is a biological regulation
Aspect: biological process
Evidence codes: IEA electronic annotation

Genes annotated directly (1):
- UBR4 (ubiquitin protein ligase E3 component n-recognin 4): involved in, IEA
